Organism: Homo sapiens
Source: Enrichr library huMAP
Set type: proteins that physically interact with the named protein or belong to its complex
Resource: http://proteincomplexes.org/

Genes (20):
- EBNA1BP2 (EBNA1 binding protein 2)
- HNRNPC (heterogeneous nuclear ribonucleoprotein C)
- HNRNPU (heterogeneous nuclear ribonucleoprotein U)
- RPL10 (ribosomal protein L10)
- RPL10A (ribosomal protein L10a)
- RPL13 (ribosomal protein L13)
- RPL14 (ribosomal protein L14)
- RPL21 (ribosomal protein L21)
- RPL23A (ribosomal protein L23a)
- RPL26 (ribosomal protein L26)
- RPL27 (ribosomal protein L27)
- RPL27A (ribosomal protein L27a)
- RPL3 (ribosomal protein L3)
- RPL30 (ribosomal protein L30)
- RPL39 (ribosomal protein L39)
- RPL6 (ribosomal protein L6)
- RPL7 (ribosomal protein L7)
- RPS3A (ribosomal protein S3A)
- RPS8 (ribosomal protein S8)
- RPS9 (ribosomal protein S9)

Gene set: IGF2BP1
